# SNHG17

Organism: Homo sapiens
Source: miEAA, NPInter mature

microRNAs (18):
hsa-miR-1197, hsa-miR-139-3p, hsa-miR-184, hsa-miR-200b-5p, hsa-miR-200c-3p, hsa-miR-218-1-3p, hsa-miR-29a-5p, hsa-miR-29b-2-5p, hsa-miR-330-3p, hsa-miR-346, hsa-miR-370-3p, hsa-miR-423-5p, hsa-miR-429, hsa-miR-455-3p, hsa-miR-4782-5p, hsa-miR-582-3p, hsa-miR-652-3p, hsa-miR-6835-3p
